# NOL11

Organism: Homo sapiens
Source: miEAA, miRTarBase mature

microRNAs (12):
hsa-miR-1276, hsa-miR-130a-5p, hsa-miR-16-5p, hsa-miR-23a-3p, hsa-miR-23b-3p, hsa-miR-23c, hsa-miR-3163, hsa-miR-340-5p, hsa-miR-3662, hsa-miR-4323, hsa-miR-4796-5p, hsa-miR-766-3p
